Organism: Rattus norvegicus
Source: miEAA, Cellular miRNAome Highly expressed mature

microRNAs (16):
- rno-let-7c-5p
- rno-miR-100-5p
- rno-miR-10a-5p
- rno-miR-10b-5p
- rno-miR-125a-5p
- rno-miR-125b-5p
- rno-miR-127-3p
- rno-miR-143-3p
- rno-miR-145-5p
- rno-miR-191a-5p
- rno-miR-21-5p
- rno-miR-22-3p
- rno-miR-23a-3p
- rno-miR-24-3p
- rno-miR-92a-3p
- rno-miR-99b-5p

microRNA set: Highly expressed in Mesenchymal stromal cell
